Organism: Canis lupus familiaris
Source: Gene Ontology annotations
Aspect: molecular function
Evidence codes: IEA electronic annotation

Genes annotated directly (2):
- LOC610164 (carbonyl reductase [NADPH] 1): enables, IEA
- CBR3 (carbonyl reductase 3): enables, IEA

Further genes annotated to more specific terms (33):
KCNAB3 SDR9C7 RDH10 RDH14 DHRS2 LOC490617 LOC100856533 DHRS4 AKR7L SORD HSD17B6 DHRS9 A0A8I3RZB1 DHRS1 MIOX ADHFE1 DCXR RDH5 RDH8 AKR1E2 LOC119874618 RDH12 RDH11 ADH5 LOC100856515
AKR1C3 ADH4 DHRS3 CBR2 AKR1B1 RDH13 SDR16C5 DHRS7C

GO term: alcohol dehydrogenase [NAD(P)+] activity
Catalysis of the reaction: an alcohol + NAD(P)+ = an aldehyde or ketone + NAD(P)H + H+.
Identifier: GO:0018455
Parent terms: is a oxidoreductase activity, acting on the CH-OH group of donors, NAD or NADP as acceptor
Child terms with annotated genes: alcohol dehydrogenase (NAD+) activity (16); alcohol dehydrogenase (NADP+) activity (24)
